# Hypoacetylaspartia

Organism: Homo sapiens
Source: PathWhiz, Enrichment Map gene sets

Genes (14):
ABAT, ADSL, ADSS1, ASL, ASNS, ASPA, ASRGL1, ASS1, CAD, DARS1, DDO, GAD1, IL4I1, NARS1

Identifier: PW000094
